Organism: Homo sapiens
Source: Enrichr library Rummagene signatures
Set type: gene sets mined from supplementary tables of open-access papers
Resource: https://rummagene.com/

Labelled down (417):
ABCC6, ACAA1, ACOT9, ACSS1, ACY3, ADAP1, ADD3, AHCY, AKAP13, AKR1B10, AKR1B15, AKR1C1, AKR1C2, AKR1C3, AKR1C4, ALDOB, ALPK1, AMBP, ANKS6, ANPEP, APBA2, APOBEC3B, APOBEC3D, APOBEC3F, APOBEC3G,
APOBEC3H, ARHGEF1, ARHGEF10, ARHGEF19, ARL14, ARRB2, ASL, ATF3, ATP10B, ATP11A, ATP11B, ATP11C, ATP8B1, AVPI1, BAP1, BAZ1A, BBC3, BCL2L12, BCL2L14, BCL2L15, BCL3, BDH2, BDKRB1, BICDL2, BTN2A1,
BTN2A2, BTN2A3P, C3, C4A, C4B, C4B_2, CA12, CA9, CADPS2, CAMK1D, CAMKK2, CBLC, CBX4, CC2D1A, CCDC24, CCDC68, CCDC69, CCN1, CCNE1, CCNO, CD24, CDC42EP5, CDC6, CDH1, CDK9,
CEBPA, CEBPD, CES2, CES3, CFB, CFI, CHAF1A, CHMP4C, CHRDL2, CHRFAM7A, CHRNA7, CILK1, CLCF1, CNN2, CPM, CREB3L1, CRY2, CTDSP1, CTNND1, CTSE, CXCL1, CXCL2, CXCL3, CYBA, CYP3A5,
DAG1, DAZAP1, DDX11, DDX11L8, DDX12P, DDX43, DECR2, DIAPH1, DLG3, DNASE1, DNMBP, DOCK5, DOK7, DPP3, DUSP16, DUSP22, DUSP4, E2F1, E2F3, EDN1, EGFR, EHD4, EIF2AK3, EIF4G1, ENC1,
ENTPD8, EPHA1, EPHB4, EPN3, EPOP, ERBB3, ESRP2, EXOSC5, EZH2, F2RL1, FA2H, FAM107B, FBP1, FBXO25, FDXR, FGFRL1, FHIP1A, FMO5, FOSL2, FOXC1, FRMD8, FRMD8P1, FZD5, GALM, GALNT6,
GALNT7, GARIN4, GATC, GCOM1, GDF15, GFUS, GJB1, GNG2, GPC1, GPR160, GPRC5A, GPRC5C, GPRIN2, GPT, GSTA1, GSTA2, GSTA3, GSTA5, GULP1, GYS1, H1-0, H6PD, HAMP, HCFC1, HDAC11,
HES6, HLA-DMA, HMGA1, HOMER3, HPD, HTR3A, HUNK, IDE, IGSF9, IL15RA, IL17RE, IL1R2, IL27RA, IQGAP2, IQSEC2, IRF5, ITGA6, ITGB6, ITPKA, ITPRID2, JUN, KANK2, KCNK15, KCNQ1, KIF1C,
KLF4, KLF6, LAMP3, LARGE1, LGALS2, LGR4, LMO4, LNX2, LRG1, LRRK1, LRRN1, LSR, LTF, LYN, LYPD6B, MACC1, MAPK6, MARVELD3, MCCC1, MERTK, MET, METRNL, MGAT5, MGLL, MICA,
MICALL1, MICB, MKNK1, MLEC, MMP14, MOCOS, MPST, MPV17L, MSRA, MTR, MUC1, MYBBP1A, MYO1C, MYZAP, NDOR1, NEDD4, NEDD4L, NET1, NFATC1, NFE2L3, NFKB2, NGEF, NHSL3, NINJ1, NME1-NME2,
NME2, NME2P1, NOL6, NOSTRIN, NPAS2, NR5A2, NRG4, NUDT8, OASL, OCLN, ODAM, OGFRL1, ONECUT1, ORAI1, OSBPL3, OSMR, OTC, OTUD7B, OTX1, OVOL1, PACS1, PALM3, PAQR7, PBLD, PDP1,
PGGHG, PHETA1, PHYHD1, PIERCE1, PIEZO1, PIP5K1B, PIWIL4, PLA2G10, PLA2G1B, PLBD1, PLEK2, PLEKHN1, PMEL, POLD1, POLD4, POLE4, POLR2H, POLR2M, POU2AF1, PPARD, PPM1J, PPRC1, PRDM16, PRKCSH, PROX1,
PRSS16, PSMB10, PSTPIP2, PTPN14, PTPRH, PYGL, RAB11FIP4, RAB27B, RAF1, RASGRP3, RBM38, RBPJ, REEP6, RELB, RETSAT, RHOD, RHOU, RIMS3, RIPK3, RNASE1, RNF144B, RPS6KB2, RRAD, RTN4R, SAMHD1,
SAV1, SECTM1, SEL1L3, SEMA4G, SERPINA3, SERPINB1, SGK1, SGSH, SHANK2, SIPA1, SKA3, SLC16A7, SLC19A1, SLC22A10, SLC22A23, SLC22A25, SLC22A9, SLC25A15, SLC25A37, SLC26A9, SLC35E1, SLC41A1, SLC9A1, SMAD1, SMAD6,
SMAGP, SMARCD1, SMARCD2, SMO, SMPDL3B, SNX33, SP100, SPATA13, SPRY1, SPTBN5, SRPK1, SULT1A1, SULT1A2, SULT1A3, SULT1A4, TANC1, TARBP2, TBC1D16, TC2N, TCF3, TCIM, TCIRG1, TET3, TGIF2, TJP1,
TK1, TLR3, TM4SF1, TMEM102, TMEM97, TMPRSS2, TNFRSF10A, TNFRSF10B, TNFRSF10C, TNFRSF10D, TNNI2, TP53I11, TPBG, TPD52L1, TRABD, TRAF4, TRAF7, TRIM31, TRIM45, TRPM4, TSKU, TST, TTC7A, UBA7, UBD,
UBE2U, UGT1A6, USP54, VTN, VWA2, WDR77, WWC1, YAP1, ZBTB16, ZBTB7B, ZFHX3, ZFP36L1, ZMIZ2, ZNF444, ZNF704, ZNF710, ZYX

Gene set: PMC6547541-13059 2019 1713 MOESM2 ESM.xlsx-Eig DN-Unnamed 9
Study: PMC6547541
